# ZNF576

Organism: Homo sapiens
Source: miEAA, NPInter mature

microRNAs (11):
- hsa-miR-1301-3p
- hsa-miR-183-3p
- hsa-miR-103b
- hsa-miR-191-3p
- hsa-miR-548s
- hsa-miR-761
- hsa-miR-4314
- hsa-miR-1184
- hsa-miR-331-3p
- hsa-miR-2116-3p
- hsa-miR-216a-3p
